Relations of Homo sapiens NPIPA1 in curated interaction databases, through Pathway Commons

NPIPA1 interacts with DVL2 (BioGRID) [PMID 34299191]; FOS (IntAct) [PMID 20195357]; TRIM25 (BioGRID) [PMID 29117863].